Organism: Homo sapiens
Source: Harmonizome dataset PFOCR Pathway Figure Associations 2024
Set type: pathway
Association: protein-pathway associations extracted from figures in published literature
Measurement: association by literature curation

Genes (12):
RHO, GIP, MTOR, RAF1, LPA, MAG, LPP, TSC2, MYC, STAT1, MAPK14, TSC1

Gene list: PMC2751999__F6
LPA effect and signal transduction pathway (Pathway Figure Optical Character Recognition, )
Study: PMC2751999
Link: https://pfocr.wikipathways.org/figures/PMC2751999__F6.html
